# protein transmembrane transporter activity (GO:0008320)

Organism: Saccharomyces cerevisiae
Source: YeastEnrichr library GO Molecular Function 2018
Set type: genes annotated to a Gene Ontology molecular function

Genes (22):
- TIM50 (protein translocase subunit TIM50)
- TOM22 (Tom22p)
- TIM17 (protein transporter TIM17)
- TIM54 (Tim22-complex subunit TIM54)
- SSH1 (Ssh1p)
- TOM40 (TOM complex pore protein TOM40)
- BCS1 (bifunctional AAA family ATPase chaperone/translocase BCS1)
- TOM6 (Tom6p)
- TOM71 (protein channel TOM71)
- SAM50 (SAM complex subunit SAM50)
- SSS1 (translocon subunit SSS1)
- TOM20 (TOM complex receptor protein TOM20)
- SEC61 (translocon subunit SEC61)
- TOM5 (Tom5p)
- TIM18 (Tim18p)
- SBH2 (Arf family guanine nucleotide exchange factor SBH2)
- SBH1 (Arf family guanine nucleotide exchange factor SBH1)
- TIM12 (Tim12p)
- TOM70 (protein channel TOM70)
- TIM22 (translocation channel protein TIM22)
- TOM7 (Tom7p)
- TIM23 (protein transporter TIM23)
